Organism: Mus musculus
Source: miEAA, miRWalk GO mature

microRNAs (17):
- mmu-miR-541-5p
- mmu-miR-34b-5p
- mmu-miR-181a-5p
- mmu-miR-149-5p
- mmu-miR-223-3p
- mmu-miR-340-5p
- mmu-miR-17-5p
- mmu-miR-19b-3p
- mmu-miR-15a-5p
- mmu-miR-425-5p
- mmu-miR-24-3p
- mmu-miR-7b-5p
- mmu-miR-30e-5p
- mmu-miR-9-5p
- mmu-let-7b-5p
- mmu-miR-297a-5p
- mmu-miR-301b-3p

microRNA set: GO0032809 neuronal cell body membrane
